Disease: Choanal Atresia and Lymphedema
Species: Homo sapiens
Database: Rat Genome Database disease ontology annotations
Identifier: DOID:9007154
Synonyms: LYMPHEDEMA-POSTERIOR CHOANAL ATRESIA SYNDROME; PTPN14-RELATED CONDITION
Parent terms: is a lymphedema; is a choanal atresia
Evidence codes: IAGP association of genotype and phenotype

Genes annotated directly (1):
- PTPN14 (protein tyrosine phosphatase non-receptor type 14): IAGP from ClinVar; IAGP from OMIM; IAGP from ClinVar PMID:25741868
